protein localization to chromatin
Homo sapiens, Harmonizome dataset GO Biological Process Annotations 2025

Any process in which a protein is transported to, or maintained at, a part of a chromosome that is organized into chromatin. (Gene Ontology, GO_0071168)

Link: http://amigo.geneontology.org/amigo/term/GO:0071168
Set type: biological process
Association: gene-biological process associations from curated gene annotations
Measurement: association by literature curation

Genes (34):
- MMS22L (MMS22 like, DNA repair protein)
- BRD3 (bromodomain containing 3)
- CHMP7 (charged multivesicular body protein 7)
- MACROH2A2 (macroH2A.2 histone)
- TASOR (transcription activation suppressor)
- CTCFL (CCCTC-binding factor like)
- MCM9 (minichromosome maintenance 9 homologous recombination repair factor)
- SPNS1 (SPNS lysolipid transporter 1, lysophospholipid)
- H2BC11 (H2B clustered histone 11)
- PPHLN1 (periphilin 1)
- PLK1 (polo like kinase 1)
- CENPA (centromere protein A)
- H1-5 (H1.5 linker histone, cluster member)
- PARP1 (poly(ADP-ribose) polymerase 1)
- RAD21 (RAD21 cohesin complex component)
- H4C15 (H4 clustered histone 15)
- WBP2 (WW domain binding protein 2)
- FAM47E-STBD1 (FAM47E-STBD1 readthrough)
- MCM8 (minichromosome maintenance 8 homologous recombination repair factor)
- LEMD2 (LEM domain nuclear envelope protein 2)
- SGF29 (SAGA complex associated factor 29)
- MACROH2A1 (macroH2A.1 histone)
- LRWD1 (leucine rich repeats and WD repeat domain containing 1)
- NIPBL (NIPBL cohesin loading factor)
- WAPL (WAPL cohesin release factor)
- H2AC4 (H2A clustered histone 4)
- ZMYND8 (zinc finger MYND-type containing 8)
- LEF1 (lymphoid enhancer binding factor 1)
- RUVBL2 (RuvB like AAA ATPase 2)
- MRNIP (MRN complex interacting protein)
- ESR1 (estrogen receptor 1)
- BRD2 (bromodomain containing 2)
- APLF (aprataxin and PNKP like factor)
- TONSL (tonsoku like, DNA repair protein)
